Tbx5 (T-box 5) (part 1 of 4)
Mus musculus, TFLink, small- and large-scale evidence

Targets (13105):
Hip1r Dusp14 Tuba1c Vamp1 Dnajc18 Stx5a Nrp1 Tmem138 Tcta Nop9 Ikzf5 Stk38 Cdc50a Slc39a8 Mxra7 Anxa3 Tmem198 Megf8 Sct Ythdc2 Vkorc1 Deaf1 Arrb2 Abi2 Capza1
Ttc39b Atg12 Dtd1 Slit2 Fam124b Laptm4a Neu1 Rgs7 Cyp1a1 Gask1b Cox7a1 Dhcr7 Ppcdc Srp68 Grhl2 Trpm7 Tbc1d9b Grpel1 Srebf1 Naprt Cfap206 Ppp1r3c Slc2a9 Syt14 Ttc38
Mcub Mrs2 Mef2b Slc60a2c Mrpl51 Cwf19l2 Rnf181 Lrrfip1 Vmn2r23 Marcks Pdik1l Gtf2h2 Mxd3 Hnrnpa3 Gm9903 Cyld Mapkbp1 Fank1 Farp1 Ppp1r10 Cwc22 Slc16a11 Osbpl3 Cyp51 Peak1
Vwa1 Commd4 Strn Wwp1 Gm20517 Sult6b1 Rbms3 Mrps17 Sack1c Baalc Adcy1 Plekha2 Ero1a Pax2 Dcakd Cox6b2 S1pr2 Susd5 Kdm3b Atp7a Zfp9 Eif4ebp1 Pde1a Smad4 Gnai2
Ogfod1 Timm50 Cklf Thbs2 Nipal2 Chmp2b Stt3a Sec13 Dlk2 Nudt16l1 Enkur Cdc42ep3 Srebf2 Idua Fbxw8 Apool Nxf7 Tmem132a Rell1 Dennd2b Impdh1 Ubxn6 Aaas Cend1 Rcsd1
Tle6 Irf3 Hyls1 Optn Spsb1 Hspbp1 P4hb Zc3h7a Epo 1810049J17Rik Daam1 Ftl1 Hmg20b Hspe1 Cldn3 Doc2g H2-T24 D5Ertd579e Bicc1 Bora Gstm7 Ackr1 Gfus Dnase1l2 Slc24a3
Flna Grk2 Rnf112 Cul4b Kcnd3 Neurl3 Cflar Scrn3 Vps9d1 Gpatch11 Ndufa3 Zar1 H2bc18 Tmem243 Lgr4 Usp49 Aadat Mtbp Kri1 Glb1l2 Qpctl Zc3hav1l Pmf1 Ing3 Txnrd2
Cep295 Gm11146 Nr2c2 Rabep1 Ifit1 Abitram Zfp995 Nfkbib 4930503L19Rik Gm5444 Unc5b Acadvl Rbbp6 Smg7 Ttbk2 Arhgef11 Entpd3 D130043K22Rik B3galnt1 Smco1 Gm9961 Pla2g12b Irf2 Chsy1 Lvrn
Scn1a Tlcd3a Ndufs8 Mllt10 Gabra4 Bhmt2 Dnajb11 Aacs Plppr3 Pdzd7 Slc41a3 Srd5a3 Elf5 Cldn24 Ube2e2 Rbm5 Ptcd1 Dusp28 Tnip2 Pelo Asphd1 Rps17 Pear1 Adsl Litaf
Secisbp2l Polr3a Fktn Slc6a12 Tshz3 Rgs11 Eml5 Rack1 Ranbp3 Nfatc2 Dock6 Zfx Dnmt3b H2bc22 Nbeal1 Gnat1 Pnmt Bend7 Acot1 Fbln2 Cav3 Taf1b Pycr3 E4f1 Snrpa
Atp13a2 Rps9 Dus2 Bmpr2 Nfix Pcdh7 2210016L21Rik Glrb Drc1 Txn1 Vwa5a Als2cl Cdc20 Zbtb17 Ccdc162 Mdh1 Slco4a1 Sike1 Ano5 Dnajb6 Taldo1 Irs1 Card14 Churc1 Dnajc22
Prkd1 Mixl1 Rsad2 Pyroxd1 Ncoa2 Sfxn3 Xpnpep3 Glb1l Lin9 Hps4 Exosc9 Gpr141 Smg8 Htr1d Sirt6 Pik3r4 Rbm17 Slc30a6 Raet1e Slc25a22 Tmem50b Rbpms Rnaseh2b Anp32e Stk25
Pip5k1b Cdk2ap2 Xpo1 Fus Rp2 Wdr43 Frmd6 Mrpl45 Rbis Armh3 Ly6e Rtf1 Ciao1 Slco2b1 Rpl9 Gramd2a Eif1a Slc25a33 Keap1 Dcun1d5 Ndufv1 Myl1 Npr1 Ido2 Pias1
Arrdc1 Commd8 Auh Rab3b Zfp41 Ciao3 Lmln Wscd1 Ccdc172 Stam2 Gtf2h1 Coq5 Gnaz Rock1 Cul7 Rab5if Plxna4 Opn3 Mosmo Zfp2 Gpcpd1 C1ra Nol3 Gm20696 Palm3
Gbp11 Tmem121b Man2b2 Ppp1r18 Polr1has Kat6b Rnaseh1 Ckm Prpsap1 Samd9l Mc5r Bend3 Cct2 Cdt1 Tbc1d32 Mterf1b Npsr1 Tmem178 Zfp160 Ncoa6 Palld Cops4 Chfr Slc7a1 Cul9
Ralgds Itga1 Brinp2 Arrdc4 Zc2hc1c Psme1 Mdm2 Dpy30 Cracd Mterf1a Nes Meaf6 Hps3 Tbc1d5 Ism2 Fgf21 Il13ra1 Dglucy Fstl4 Ninj2 Surf2 Ctsb Psmb4 Cavin3 Phkg2
Trim24 Caap1 Aldh5a1 Nwd2 Fam234b 2700049A03Rik Mgmt Arhgef19 Ptger4 Sgpl1 Sub1 Nup50 Stk33 Cdc42ep4 Khsrp Fam3c Lrch1 Smim13 Ripk3 Mrps5 Kcnip4 Inf2 Zc4h2 Prkar2a Slc3a2
Timp3 Col9a2 Hnrnph3 Arl16 Tnfaip8l1 Naa60 Lix1l H2ac20 Tom1l1 Pmm2 Terf2 Pot1a Hnrnpa1 Fam219a Dact1 C1qtnf3 Prelid3b Oas1b Aldh1l2 Marveld2 Fkbp15 Kcne2 Kif18a Pcbp2 Wwox
Npb Ntn4 Rpp25l Cep152 Slc4a2 Ppp1r3a Rnf149 Atosa Zfp438 Endov Coro6 Rexo2 Tfdp2 Taf10 Nme2 Aak1 Zdhhc12 Dcdc2c B2m Reep2 Hcfc1 Mrpl55 Ehhadh Strit1 Hlx
Btaf1 Trmt10a Zfp764l1 Klf11 Gen1 Dcaf7 Gm42791 Spry1 C1s2 Smim11 Ctnna3 Gpr45 Tmem45a Pnlip Ifi27l2b Pdf Gpx8 Pid1 Ccdc171 Aifm1 Oas2 Ccni Zfp623 Aff2 Sqor
Atl2 Phf5a Ube2g1 Fbll1 Armc10 Svop Glrx2 Nuf2 Sumf1 Rpgrip1l Zgrf1 Adam8 Psme2 Cryba1 Inka1 Rplp0 Lurap1 Hexa Pspc1 Ccl7 Csnk1e Krcc1 Sertad1 G430095P16Rik Skap2
Fnbp1l Cdc42se1 Rps6kb1 Drc8 Ppip5k2 Clint1 Paip2b Mdn1 Mfap3l Fpgs Tmed8 Mcam 9130230L23Rik Zfp263 Fbxo16 Bbs9 Itprip Cenpa Ctdp1 Naxd Dnajc13 Rock2 Nup42 Zfp429 Dhx40
Slc7a6 Arl6ip4 Cnksr1 Bdnf Fam110c Spmip7 Bbs5 Noxo1 Cenpn Cfap70 Kcnt2 Slc25a25 Vmn2r3 Lrsam1 Ccdc177 Gm5617 Cask Tufm Ak8 Ash1l Cldn15 Slc16a13 Ndrg2 Sp4 Wrnip1
Col28a1 Set Cds1 Mtfp1 Ddx23 Vamp2 Zfp148 Plekhm2 Rras Synpo2 Podnl1 Tmem219 Zfp266 Bud31 Diablo Pax3 Spring1 Erc2 Enpp4 Aldh7a1 Sft2d1 Chd3 Nfyb Qrich1 Odr4
Dbndd1 Rpusd4 Nup85 Gsr Gipc2 Zyx Arfgef3 C1d Rtp2 Fermt2 Atm Syncrip Ehd1 Galnt1 Plekha5 Mmd2 Zc3hc1 Rab15 Ptprf Etnk2 Sarnp Txndc12 Gnb3 Kank4 Mapk1ip1l
Setd6 Rnf123 Nop2 Crim1 Terf2ip Plcl1 Edem3 Tubd1 Vegfd Zfp942 Szt2 Traf6 Noto Tmem198b A730049H05Rik Slc6a8 Llph Pnpla3 Slc37a2 Slit3 Mib1 Sspo Serbp1 Usp2 Tnfrsf1b
Gng10 Azi2 Ggact Aknad1 Trmt9b H2ac15 Arhgef28 Impa1 Klhl20 Ttc27 Atic Ufd1 Rhou Armcx1 Lif Pacsin1 Fam229b Rasl11a Clptm1 Arhgef3 Rpl4 Sec24c Fbxl22 Ndufa5 Alg14
Ssc5d Daglb Wnt5a Fam161a Grk6 Adrb1 Elapor2 Hipk3 Mcm3 Tmcc2 Stard7 Ildr2 Mmp9 Slc44a1 Ankef1 Ctxn2 Siah1b Tmeff2 Arf2 Pdcd4 Secisbp2 Sulf2 Cbr1 Itm2b Ttc33
Plekhj1 Mpp3 Smad1 Mgarp Elf4 Pafah1b2 Mff Exosc3 Zfp941 Ttc34 Tsen34 Manbal Rbm22 Snrpd2 Cnot4 Rtca Micos13 Zc3h3 Tril Esr2 Usf3 Arid5a Morn4 Chd1 Calcoco1
Klk9 Prkci Kctd2 Slc1a5 Aox4 Cpt2 Bcl6 Lama4 Ttll11 Ak6 Trim35 Zfp933 Wdfy1 Rad9a Sat2 Cpne2 Ppp1r36 Wdr4 Rps27a Gys1 Impdh2 Mypn Pigu Cbln1 Frg2f1
Atg7 Myl12a Ctsc Sspn H2ac4 Aldh1a3 Fem1a Mrpl35 Zbtb6 Mapk8ip2 Tppp3 Slc40a1 Etv1 Slc4a1ap Trim12a Dcaf8 Prmt7 Plekhg1 Xirp1 Anapc13 Samd10 Triap1 Gng8 Cfap74 Dhx8
Ipo4 Fam20c Bnc2 Adcy6 Cdk17 Ccdc174 Prss16 Synj1 Atxn7l2 Atad5 Tmem181a Atg101 Nmnat2 Bace2 Sil1 Zfp62 Ssx2ip Twf2 Shroom3 Fam162a Gnai3 Gprc5c Tmem229b U2af1 Micos10
Nek6 Wsb1 Foxs1 Arrdc3 Prf1 Nsd3 Eif2b3 Xrcc6 Larp1b Sccpdh Nr2c2ap Tti2 Strada Traj32 Trav13-2 Itpa Dnmt3a Arpc5l Gpr174 Il12a Fancc Mapk1 Sin3b Tyw2 Madd
Zbtb9 Rnf122 Iigp1c Garem2 Zbtb14 Ubr4 Mgst2 Rnf213 Tspan4 Triqk Ano4 Arb2a Prkra Ubxn1 Ythdf3 Fyn Snapin Cdk10 Ufsp1 Cdk7 Dio2 Sntg1 Zfp280d Acsl3 Dusp6
C130050O18Rik Itga9 Mapt Shprh Sars1 Coa6 Mcm9 Eif4e2 Sox15 Reln Zdhhc4 Nhsl2 Clec18a Arid4a Gm9949 Rspo2 Asic4 S100a3 Abtb3 Larp1 Mettl22 Nab2 Ubb Tek Adss2
Celsr3 Cebpzos Dpysl5 Mfsd2a Nek3 Stk10 Zbtb25 Ring1 Timm8a1 Lgals2 Tpmt Sardh Tmem86b Pdzrn3 Coro1b Zfp120 Cemip Urgcp Nlrx1 Idh2 Akr1b8 Tnc Atpaf1 S100a10 Smdt1
Rhot2 Uros Adap1 Orc3 Agpat5 Cchcr1 Adam32 Zbtb2 Cplx1 Cnbd2 Ano10 Insyn2a Cpa6 Ppm1k E2f3 Sgpp1 Chd1l Sec22b Espn Sgsm2 Sertad3 Btbd16 Tmem64 Zfp691 Krtap4-7
Tsr2 Snupn Dnah17 L3mbtl3 Trpt1 Cyb561d1 Mrpl14 Mettl25 Gdap1 Phyhipl Ndufs1 Ei24 Smim30 Lmod2 Arg1 Slc71a2 Depdc5 Rabggta Eif2b5 Amigo1 Ankfy1 Ptpn23 Myo9b Slc7a10 Msl3
Cks2 Hoxc11 Spsb4 Sgta Tdrd3 Mmp11 Xylt2 Uxt Mier3 Phf23 Itpripl1 Tsn Ccnt2 Prdm13 Hoxb5 Mapk3 Cat H2-Q10 Sema6b Htra1 Brd4 Chic2 Fbxl7 Dhx32 Lpgat1
Camk2b Aplp2 Spns2 Abcb4 Kcng1 Srrm2 Cables2 Zdhhc8 Abhd8 Selenop Nphp1 Tmem41a Usp18 Mrps14 Uchl5 Ttll4 Fgf5 Fscn1 Usp29 Hycc1 Bnip3l A730071L15Rik Fbxo32 Cdyl2 Tifa
Hmox1 Fbxo25 Iws1 Erc1 Mon1a Paox Rnf207 Frs3 Men1 Med26 Gm28778 Crybb3 Nisch Zup1 Ess2 Esco1 Pld1 BC049762 Itgav Thoc3 Map3k6 Rps18 Wdr26 Lypla1 Eif2s1
Limk2 Syvn1 Chst15 Mid1 Top3b 4833439L19Rik Dph7 Gm28042 Tex9 Ofd1 Il22ra2 Hoxd4 Ndufc1 Gipr Atxn7l1 Mrps25 Csnk2a2 Kcns2 Zfp513 Rnf138 Tvp23a Pdk1 Tdrd5 Whamm Ccdc9
Fut8 Rgs22 Camk1g Pbx2 Pomt2 Tagln2 Mogs Nol6 Zmym3 Atg2a Gm42957 Psma1 B3galt4 Rhobtb1 Abl2 Pcyt2 Crebl2 Dhrs7c Rnf185 Frat2 Cym Slc18a1 Gm28036 C3ar1 Zfp512
Uqcrh Septin4 Tnrc6c Cactin Retreg3 Ncbp1 Klhl42 Wdr86 Cbx7 Exosc1 Zbtb21 Polr2k Atp5mc2 Tle3 Ppp1r26 Nkx6-1 Erp44 Eif4ebp3 Trmt10c Cast Ankhd1 Diaph3 Speg Dnali1 Pfn4
Atg4a Frmd5 Zer1 Hcn1 Psme4 Atxn10 Itfg2 Kmt5b Smarcad1 Cdk5 Parp2 Actr8 Apobr Tecpr2 Mrln Zfp367 Pold4 Tmem106a Ipo8 Lrrc59 Taok1 Shisa4 Tmem151a Znrf3 Kcnt1
Kif3a Mtfr2 Cryba2 Nmrk2 Ssbp2 Lonp2 Galnt9 Ecscr Acyp1 Bbip1 Ddx49 Ttc41 Rbm41 Mpp2 Ift81 Chmp4c Hand2 Slc27a4 Pax6 Rragb Mroh7 Prrx2 Epor Cstad Sp2
Tfe3 Tpst2 Gphr Rnf227 Pyroxd2 Gpc3 Maml2 Cdc73 D8Ertd738e Atp2a2 Fam220a Pop1 Srl Cdc16 BC016579 Pld2 Rsph4a Otub1 Whr1 Slc38a12 Pcdha12 Smarcc2 Mlip Tuba8 Nrm
Tgs1 Cox5b Bdh1 Trim14 Mettl21c Teddm2 Clk3 Pfdn2 Prpf4b Mndal Nono Ldha H2ac22 Zmym5 H2bc14 Efcab7 Tmem218 Fpgt Adarb1 Slc25a34 Esrrb Fam135a Clk2 Apeh Impa2
Usp40 Gins4 Steap1 Ddx39a Sema3g Dpm2 Cox11 Timm22 Ppp1r3b Scgb1c1 Prrg2 Smarcd2 Tsc22d4 Myorg Sec63 Jade2 Fbh1 Sec24a Prdm1 Nkrf Sertad2 Opa1 Htr1b Fastkd1 Spint1
Zeb2 Gm49486 Ttll1 2900026A02Rik Lrrc73 Hhatl Prss39 Slc39a3 Fbxw2 Cd36 Vasn Ccng2 Katnip Sec31a Prickle4 Gemin7 Gspt2 Gm21981 Slc30a7 Plagl2 Washc5 Hspa5 Plcl2 Gm5464 Golm1
Chrd Gltp Nrp2 Smpx Atl3 Hmx2 Ythdf1 Faap20 Flt4 Abca6 Tmem184a Pnck Kplce Grb14 Zfp592 Kifap3 Gem Cxxc1 Ints2 Dcaf10 Fcgrt Tpp1 Efemp2 Ddx21 Alpk3
Tomt Pemt Pafah2 Lrba Brca1 Ecd Sdf2l1 Ankrd17 Vpreb1a Xtbd1 Nedd9 Upk2 Itga5 Trpm3 Cenpk Scarb1 Gale Fzd2 Zfp408 Suclg1 Atp5mc1 Dynlt2b Noct Xaf1 Zfp318
Eva1b Trdn 2310009B15Rik Iigp1 Gm19426 Sesn2 Tctn1 Gpr15lg Gatad2a Tirap Il7 Hdac10 Erlec1 Ttc13 Tmed3 Zc2hc1a Ado Mamdc2 Anks1 St6galnac6 Pim2 Sgo2 Clic5 Ryk Stra6
Acot7 Syk Supt7l Hmgcr Mpst Dusp5 Cxcl11 Gripap1 Eif2a Hic2 Psmb2 Wipi2 Emilin2 Rad51b Fbxl9 Megf11 Gpr165 Isoc2b Hebp2 Snrpd1 Tnfsfm13 Sdsl Fech Naa12 Tspan1
Hsd17b12 Tbxas1 Ercc3 Sec61a1 Ints1 Trabd Gm43738 Poli Cplx3 Trrap Tmco4 Prnp Zfp300 Dvl3 Tmem107 Tnk2 Intu Uaca Calb2 Ctsh Wnt7a Sf3a3 Washc1 Cfap97d1 Wdr83
Cdh24 Leg1 Crat Ypel4 Adam9 Dok4 Dus4l Anapc16 Sfxn4 Lbh Fnip1 Tmem200b Fgf22 Habp4 Lama3 Tll1 Lman2 Ppm1l Tbl3 Grip1 Cnot6l Slc16a1 Coa4 Haus4 Qrsl1
Ppfia3 Setd2 Rassf3 Chst11 Slc38a7 Lix1 Fam174a Gpld1 Uchl3 Zfp276 Prelp Fhl1 Coa8 Srek1ip1 Ampd3 Gtf2h5 Becn1 Lrrc9 Prdm5 Rasgrp2 Nin Dcc Chst3 Fastkd5 Pfdn6
Hacd1 Bmyc Msx1 Zbtb45 Fgf9 Gtpbp6 Fsd1 Stag1 Acta2 Rnf6 Plekhh1 Gm15737 Slc9a1 Rpl8 Esf1 Zfp879 Ankzf1 Heatr6 Mcrip2 Ift88 Gemin5 Rbm6 Grina Nln Prrc1
Dbt Apela Chchd2l2 Rb1cc1 Stat5b Cage1 Map1a Cipc Lefty1 P2ry4 Marchf8 Sox6 Tnrc6a Rasa3 Chad Ark2c Kcna7 Surf1 Zfp68 Itpr1 Usp19 Hoxa7 Slc25a38 H2ax Lrp12
Atrx Rtn3 Senp7 Fbxo10 Cacnb3 Hectd3 Rbm24 Map3k4 Kif2c Cep104 Tmem275 Slc16a6 Krtcap2 Riox1 Cog3 Alkbh6 Slc35b3 Epha1 Kcnma1 Trnau1ap Plrg1 Zfp637 Klhl26 Fa2h Sypl2
Kctd12 Plod3 Npepps Serpina5 Ifnar2 Ca4 Lrmda Mkrn2 Rhbdf1 Vcpkmt Coro1a Ift140 Ints6 Kyat1 Acsl5 Ano2 Vegfc Ctdsp2 Tesc Fam117a P4ha1 Sars2 Selenow Slc5a5 Srxn1
Ndel1 Larp6 Trmt1l Gjb1 Gprin3 Kdm3a Rhot1 Slc66a2 Nsun2 Ppp2cb Ckap2l Ivd Creg1 Rundc3b Arhgef5 Rps4x Tldc2 Dph6 Cops5 Fahd1 Efr3a Nr4a2 Armcx4 Styx Ccdc86
Gas2l1 Iqcg Pik3r2 Zfp169 Card11 Cenpu Mindy3 Zfp111 Mdm4 Slc36a1 Hoxc10 Degs1 Antkmt Mgat1 Morn5 Aatk Mrpl40 Rad18 Gm4861 Slco5a1 Mtnd2 Acadl Phf20l1 Pigx Atr
Asb3 Pdhx Bltp1 Raly Ncf1 Casd1 Prdm10 Exoc5 Cysrt1 Lrrtm2 Zfp777 Dnajc2 Bcar1 Fbxl20 Taf6 Gsdme Setbp1 Zfpm2 Pde3a Svil Ift54 Gm10778 Dhx57 Ik Hic1
Bbx Brap Sec16a Gbx1 Dusp10 Gbp9 Eif3e Cd55 2810408A11Rik Stau2 Jpt1 Psme3ip1 Shcbp1l Uckl1 Mycbpap Fam124a Srsf9 Mcpt8 Cdin1 Tuba1b U2surp Zfp362 Psen1 Mis18a Bnip1
Atox1 Pex6 Traf1 Zfp653 Bri3bp Mri1 Lss Pla2r1 Tmem82 Rcan1 Anpep Cdk16 Eml6 Mpzl3 Cenpc1 Ercc5 9430015G10Rik Mcm3ap Fam53b Zfp93 Pdia3 Tmem69 Gadd45a Rigi Satb1
Or5af2 Lrcol1 Bak1 Sh2d6 Fads6 Fam217b Rapgefl1 Foxj2 Otud3 Csnk2b Melk Anxa2 Tubgcp4 Dus3l Nrf1 Fxr2 Snf8 Tmem106c Sfrp5 Hira Lysmd2 Gse1 Wee2 Arvcf Relt
D7Ertd443e Col1a1 Umad1 Sfxn1 Dmtf1 Ehmt1 Skic3 Rpl35 Napa Gosr2 Rprd1a Naa25 Creb3l2 Mtco2 Rflna Tvp23b Tapbpl Trhr2 Syngap1 Zbtb3 Rnf145 Uqcrc1 Fam131a Zyg11a Zcchc24
Inpp4a Mtdh Art4 Dennd2d Ash2l Polr1e 4930519G04Rik C2cd2l Fh1 Ahdc1 Masp1 Lmo7 Cox18 Slc4a8 Tead3 Dbp Zfp810 Ntaq1 Taf5 Ccne2 Samtor Cmtr1 Hrh3 Hnrnpll Wdfy2
Pdha1 Ube2fb Zfp426 Abca3 Tac4 Aff4 Sipa1l3 Cep57l1 Dennd5a Ndufb9 Me1 Fmo4 Myo1d Usp9x Ripor2 Dmrta2 Shld2 Vti1a Phkb Trappc12 Spty2d1 Ccdc136 Trmu Armc1 Sptlc2
Trpm5 Htr5a Ktn1 Fryl Riox2 Trim68 Zswim1 Ptpn1 Agap1 Vrk1 Tdrd7 Coro2a Nagpa Metrnl Klhl3 Akirin1 Tomm40 BC053393 Trim23 Rps23rg1 Hspbap1 Xntrpc Tbrg1 Angptl2 Lad1
Acsf3 Zdhhc14 Rhoc Trim34a Cnot1 Iqgap1 Fth1 Rap2a Zmynd19 Adam15 Abcf3 Magi1 Zfp715 Lemd3 Gbe1 Bcor Adamtsl3 Prickle3 Dolk Selenoi Psma4 Rtl5 Celf2 1700056E22Rik Tcea3
Igtp Klhl15 Il17rc Gcc2 Pigw Slc30a9 Klhl6 Tnfrsf22 Ccdc148 Fsip1 Ckmt2 Prr16 Rras2 Wdr19 Acss2 Tkt Ddit3 Kcnc3 Zfp975 Usp30 Zfp185 Mettl6 Ift70b Hhat Traj23
Clpp AU040320 Tex15 Pitrm1 P2rx2 Prokr1 Trappc11 Epha7 Nudt18 Cped1 Fitm1 Cryab Itga4 Zfp672 Ezr Mien1 Rsph3b Rapsn Pex10 Tbck Cdc5l Eci3 Tal1 Smg5 Ripk1
Cyb561a3 Col6a2 Gata3 Vmn1r33 Nadk Smim19 Kdm5d Igfbp7 Aldh3b2 Lrfn2 Tbkbp1 Lsm2 Ccdc97 Defb19 Bcl2l2 Snrnp70 Phb2 Slc43a2 Nudt3 Tmt1a Samd14 Cand2 Acvr2a Ankrd13c Kctd5
Cul2 Shb Rassf7 Klhl17 Pigo Hexb Gng7 Camta2 Rita1 Depdc1a Gpr161 Ccnk Necab1 Csgalnact2 Ranbp1 Arap1 Trip10 Chka Ttc24 Tmx4 Rbsn Phf20 Psmb3 Zscan12 Tada3
Oaf Sypl1 Cenpf Npffr1 Isoc2a Akna Tceanc Prune2 Rnpep Nmnat1 Rph3a Morc3 Hmces Gtf2h3 Thoc2l Lactb2 Tmem214 Arfgap1 Rbfox2 Ift25 Ndufa9 Snx19 Proser3 Ppargc1a Timm8b
Prss12 Alk Crhr2 Hdac7 Stag3 Sult5a1 Rab40c Lsm5 Klhl23 Bicd2 Flt3l Ing1 Gjb4 Tmem232 Tmem123 Myh6 Nkain1 Gprasp3 Wdr11 Cpne4 Stk38l Map7 Fabp3 Foxp2 Pcnp
Uba2 Hat1 Rnf7l Mylk3 Osbpl9 Fyb2 Sh3tc1 Mnx1 Gstm4 Napsa Nr1h3 Pex11b Naa30 Kiss1r Catip Fam53c Tmem37 Atraid Psmg1 Btn2a2 Cnih1 Hs2st1 Prr29 Thnsl1 Efnb1
Tdh Nudt16 Tubgcp6 Elp1 Anks1b Anxa6 Mmp14 Plekho2 Usp4 Sgca Mrpl12 Xpr1 Trim67 Taf7 Mtss1 Btg3 Atg14 Zfp143 Rnf32 Nrl Zfp638 Snx13 Cytip Tars2 Cux1
Cnep1r1 Slc45a4 Tulp3 Slc22a21 Sema3b Rtl6 Cep63 Flvcr2 Kdm2b Atxn1 Cabin1 Gm17545 Csnk1g1 Gpr19 Cd63 Dgat2 Caps2 Tmem143 Mettl17 Hif1a Zfp54 Pcbp1 Col4a4 Zfp84 Smarca4
Usp35 Tarbp2 Otud1 Tmem63a Adprs Hunk Btg2 Rai2 Ptov1 Bpnt1 Uvrag Cstf1 Crybb1 Lrrc57 Ccl27a Cox19 Lmbrd1 Itpr2 Ngrn Pik3r3 Tmem68 Washc2 Dab2 Rasa2 Plpp3
Unc45b Gm42688 Nr1h2 Recql4 Ckap2 Adam12 Traf3ip2 Gm29427 Gapdhs Mlec Mms19 Hmbs Fundc1 Arhgef12 Hikeshi Traf7 Plxna1 Zfp365 Plod1 Trpm1 Prcd Ccdc122 Plscr1l1 Cnot11 Plppr5
Zfp536 Pus10 Bmp6 Gng12 Sgk3 Gosr1 Osr2 Trappc6b Birc3 Ipo13 N4bp2l1 Ncbp3 Trdmt1 Plekhb2 Adam1b Rab43 Lig1 Layn Rps15a Cxcr4 Rerg Zfp458 Vwa7 G6pdx Utp23
Rfxank Dera Tpd52 Fam169b Fbxo34 Gna13 Eif1 Raver2 C1qtnf5 Dynlrb2 Mcpt4 Spopl Taf1a Map3k3 Otof Gm43552 Agap3 Sfi1 Tut4 Pnrc1 Kif1b Rnf135 Xrcc3 Arf6 Drc2
Anapc10 Fam89a Tmx2 Scfd1 Rnf8 Zdhhc7 Srp19 Pknox1 Ctnnb1 Nol8 Rbm10 Thbs4 Rfx7 Traj48 Snai1 Cacna1i C1rl Ercc1 Prm3 Srd5a2 Nras Dmgdh Rasl2-9 Vbp1 Rdh13
Chrng Vac14 Fam133b Phc3 Aven Lrp1 Cdc40 Atp6v0a2 Acot13 Samd1 Snx10 Pten Katnal2 Mrpl2 Stx7 Lrrc66 Peli2 Zfp758 Ints4 Pgrmc2 Ankrd44 Mtpn Pank4 Mkrn1 Smap1
Pcdhga11 Slc35e2 Mab21l3 Endod1 Slc25a27 Pik3c2a Tubgcp3 Ndufa13 Reps1 Boll Rgs2 Palmd Slc25a53 Gm20431 Asic5 Foxo6 Igkv8-28 Cox20 Ogg1 H1f4 Mmab Cenpv Abcb5 Cyb5r3 Cfap77
Actr6 Nrap Ets1 Adamts2 Grtp1 Elapor1 Ctnnal1 Strn4 Tmem43 Fhit Rpf1 Phlda1 Tmem156 Gpr158 Orm2 Slc60a1 Klrd1 Dot1l Gtf2a1l AI182371 Pter Plekhh2 Pafah1b1 Rif1 Cdr2
Ddx17 Thbs3 Bcam Zbtb37 Meox2 Drc4 Mcl1 Cdkn3 Qsox1 Pmaip1 Rsbn1 Zfp420 Kcne1 Nme4 Ndufb3 Slc41a2 Pdlim4 Chst8 Trim72 Swt1 Calml4 Anapc11 Cep120 Elob Cdc20b
Map2k6 Phpt1 Kctd6 Tmem169 Eaf1 Fanca Alg2 Golga3 Trim46 Zfp574 Dnai7 Cdc25a Bag1 Eif2ak1 Tnfaip8l3 Tln2 Dhrs7b Wdr24 Zfp667 Dars2 Dhtkd1 Acad12 Lmtk2 Naa35 Efs
Adgrb3 Itsn2 Enah Ppp2r1b Nme9 Rnf126 Gkap1 Kif17 Tcp11x2 Ccnjl Gm9936 Ccdc71 Txlng Tcf25 Ahcyl1 Samm50 Gtf3c3 Sla Trub1 Gpr68 B3galt1 Prpf6 Dipk2a Pnrc2 Pip4k2c
Rad50 Hes5 Syt7 Pgf Plekha7 Hebp1 Edc3 Gm9776 Ltbp1 Atp6ap2 Mpc1 Usp25 Unc5d Oser1 Nectin2 Dph1 Zfp459 Ndrg4 Poldip3 Dusp2 Cog2 Actl6a Lum Fgfr1op2 Wiz
Mrto4 Kcnk5 Cnih3 Prkaa1 Slc39a10 Smpd5 Rnf38 Zkscan3 Psmb6 Rln3 Arhgef15 Psrc1 Lta4h Spag1 Kansl2 Zfp385a Ptprr Marchf3 Mansc1 Cenatac Abhd2 Trub2 Syngr2 Phf1 Calhm5
Ankrd16 Ca9 Cacfd1 Chd4 Acvr2b Pygl Entpd8 Ddx20 Nrep Mmp10 Arhgap33 Kbtbd11 Iba57 Chac2 Vstm5 Simc1 Cgas Hspa1a Osbpl5 Commd7 Esr1 Clic1 Kcnk13 Ccdc71l Zfp553
Tspyl1 Ccm2 Cfl2 Gm9955 Sf3a1 Afg1l A230052G05Rik Zbtb12 Nfe2l1 Snx1 Gm9821 Rabl2 Kcnq5 Mecom Il4ra Pnp Iqcc Marchf2 Esam Ptprs Tmem222 Mrpl41 Stard8 Zbtb16 Rbp2
Tbl1xr1 Garin1a Acad10 Pla2g4a Fam107b Nop58 Nmu Cfap53 Ccdc117 Gtf2ird2 Arhgap28 Traj20 Myo7b Zfp646 Gna14 Acvr1c Ercc6l2 Srpk3 Kcnh1 Slc25a5 Tenm2 Smpd1 Cdhr4 Ppp1r3f Tmem230
Vax2 Trmt13 Tmeff1 Foxq1 Lgi3 Hdhd2 Fis1 Edrf1 Mrps22 Acot12 Npc1 Pde4c Dimt1 Pfkfb2 Dedd2 Clgn Nfil3 Meig1 Cntnap5b Clec2d Fyttd1 Hdgfl2 Timm10b Mapk8 Tmem202
Wnt9a Coq3 Fzd9 Mctp2 Gm10717 Rtn2 Ino80c Mapk14 Cdc6 Ift20 Ciao2a Top1mt Ubap2l Celf3 Snai2 Sestd1 Atp6v0d1 Trafd1 Sft2d2 Dsel Pnp2 Lsr Smad7 Sox4 Tbc1d13
Sbno1 Adcyap1r1 Zswim4 Depdc7 Tfcp2l1 Tbc1d17 Arl4d Tmem51 Brme1 Ttyh2 Bod1l Agl Cog4 Faim Ldlrad4 Esd Slc1a3 Syt2 Inhba Ccdc61 Nfatc2ip Mapk1ip1 Dlg3 P2rx5 Kcng2
Cyfip2 Ccr5 Mbd2 Qki Spats2l Siva1 Trak2 Samd5 Slc39a7 Kmt2b Faah Pde9a Dzip1l Ap1s2 Maoa Plk5 Eif3b Dmwd Uqcr11 BC034090 Thap11 Med17 Ndufb10 D2hgdh Ltbp4
Slf1 Gm43720 Trib2 Wdr25 Ect2 Smtn Dis3 Naa16 Rnf111 Zdhhc3 Scg3 Ss18l2 Fbxl16 C8g Sh3tc2 Zfp354c Thap4 Klhl24 Hsd11b1 Eme2 A930004D18Rik Usp31 Sco2 Myo5b Tas1r1
Dnajc6 Hmgcl Pank2 Matn4 Atn1 Golgb1 Ccdc191 Lynx1 Slc38a9 Rubcnl Txnl1 Zcwpw1 Mageh1 Tut1 Rps16 Tbc1d24 Zfp110 Sephs1 Myrf Trim21 Cep19 Gtf3c5 Zglp1 Atf6 Lmna
Pex16 Galnt11 Nptx2 Ndufaf8 Rbbp8 Ywhag Snap23 Nr4a1 Sh3yl1 Tbc1d7 Anxa9 Junb Tnni2 Zswim8 Sfpq Pdpr Mex3a Pa2g4 Zfp35 Numb Apaf1 Atxn2 Spindoc Slc29a1 Ikbip
Zfp652 Ndufaf6 Smoc1 Mcat Prkcb Mars1 Zfp444 Ears2 Helz Syngr1 Fam199x Ccdc163 Herc2 Odf2l Prkag2 Spdl1 Lin54 Glipr1 Cdk13 Pld6 Slc36a4 Plekhm1 Arsi Narf Aph1a
Ltk Entrep2 Nat10 Tmem71 Ddx27 Tpm2 Parp6 Trnt1 Odc1 Kbtbd12 Creb1 Mtch1 Glb1 Abtb1 Cep128 Nup37 Arhgap17 Dennd1b Pla2g2e Xpo5 Msantd2 B4galt6 Ube2n Nt5e Pla2g15
Rab7 Ap1b1 Dlx1 Casp3 Sufu Dip2c Spcs2 Ncbp2as2 Creld1 Rere Mrps21 Ushbp1 F3 Cdadc1 Dapk2 Gm10382 Dnajb9 Rara Mrpl49 Astl Fzd7 Hist1h2ap Ogfod3 Lrriq3 Cntnap1
Ddx18 Loxl3 Rsrp1 Rb1 Kcnj10 Dnaaf1 Ngef Ndufb5 Srsf3 Pdia6 Rnf141 Stac3 Pea15a Krit1 Hspa1b 1810062G17Rik Fbxo27 Zfp119a Apex1 Apol10b Jag1 Ammecr1 Micu1 Prex1 Fbxo21
Pigyl Akr1a1 Mblac2 Mxd4 Gm21985 Tab1 Bpifa3 Rab3a Pgap1 Atg4d Mylpf Cux2 Coa3 Pard3 Nox4 Eva1c Zfp142 Myl2 Gpr108 Rhbdl1 Arhgef10 Ggt7 Ano8 Chtf18 Fhl4
Mafg Emp1 Hars2 Gsta3 Fam171b Gxylt1 Kcne3 Gap43 Tjp2 Itga6 Maskbp3 Col27a1 Mplkip Akt3 Casc3 Wars2 Cntf Zfp608 Cplane1 Exosc8 Ppp1r11 Irgq Rpl13 Cyb5b Lgals12
Kif13b Nxpe3 Atxn7l3 Atxn3 Pih1d1 Chek2 Gprin1 Bop1 Gm3646 Ino80 Ola1 Zswim3 Surf6 Dcst1 Zfp58 Ubp1 Meak7 Nfya Pate2 Actr10 Hgh1 Ndfip1 D17H6S53E Rpia Rgs19
6030469F06Rik Mtrf1 Ccdc92b Stx4a Dhrs13 Apbb3 Spart Mul1 2010315B03Rik Dapk1 Txnl4a Zfp346 Eif5b Pdia5 Gna11 Calr3 Tmem135 Letmd1 Utp20 Ccdc200 Kcna4 Tmem63b Tcf12 Atad1 Vipr2
Cdkn1b Pcnx1 Ndufa7 Xrn1 Pogk Mrps33 Slc5a3 Pdgfc Rgl3 Commd1 Arpp19 Snap29 Scoc Grcc10 Pon3 Gm3468 Smim1 Cetn4 Ppp3cb Rbm15 Adgra2 Zfp772 Clns1a Trappc2b Celf5
Ido1 Eng Tmem18 Shisa3 Ltn1 Ube2b Cutc Slx9 Akap8l Vps72 Krt86 Cant1 Slc4a3 Mycbp2 Naglu Ttll9 Olfml2a Fam76b Tmem237 Carmil3 Lrrc39 Mcu Ubtd1 Gatd1 Pxk
Pierce2 Sstr2 Xpnpep1 Fbxl15 Sgcd Utp14a Ggta1 Igf2bp1 Pard6b Gsk3a Rnf43 Man1a Tprn Ranbp9 Kin Tsfm Rrp15 Smarcd1 Dydc1 Tigd3 Magi3 Lrrc8a BC024978 Trit1 Pgam2
Cass4 Cibar1 Cox17 Jrkl Lrp11 Kmt5a Zc3h4 Tfdp1 Agbl4 Mtif3 Cenpq Polk Cep85l Pwp1 Sh2b3 Cnn3 Cycs Reep6 Cbr1b Ski Ndufs3 Tead2 Tmem126b Adam17 Rnf7
Sat1 Sppl2a Mfsd6 Hace1 Arl1 Ssh1 Ndufaf1 Bltp3a Gal3st4 Inpp5k Prmt3 Rap2c Aurkb Ccn4 Gabrb2 Gm3086 Cdk2ap1 Dlc1 Gbp4 Echs1 Pkp1 Fam120c Cntfr Id2 Pdcl3
Haus1 Gbp2 Popdc2 Lekr1 Trim63 Plekhf2 Coa5 Pkig Sync Asgr1 Phf19 Pam Bcorl1 Ccnd2 Mrpl50 Zfp865 Zfp286 Med4 Slc11a1 Rrp9 Gzmg Actn4 Abcc8 Zfp874b Arl14ep
Eef1g Traj29 Commd10 Taf11 Scfd2 Basp1 Nktr Nle1 Hrob Zbtb10 Gfra2 Myh9 Cttnbp2 Gm5148 Alyref2 Psmb1 A4galt Arhgap27 Pltp Garre1 Cideb Zfyve26 Enthd1 Myo18a Glcci1
Oxct1 Smc6 Bccip Lrrc23 Emc10 Nsmce3 Frat1 Prpf19 Zfp235 Cdca4 Phkg1 Sipa1l2 Arhgap8 Lrp5 Dusp7 Creb3l4 Rab34 Gatb Vdac1 Gm37240 Aarsd1 Prpf40b Rbm25 Anapc1 Mettl25b
Zrsr2-ps1 Tubb6 Rbm11 Myl6 6030498E09Rik Hdac5 Eloa Skint11 Agps Gmeb1 Pik3c2b Mga Robo3 Ptp4a1 Tecr Ramac Tgtp1 Asxl2 Ube2w Tbcd Myo10 Phactr1 Tmem170b Dsc2 Ctps2
Brd9 Smo Kctd11 Wdr89 Scml2 Kcnj11 Pex11g Eef2 Far1 S100a1 Ankrd9 Nav2 Tnip1 Rab11fip1 Mex3c Pcnx2 Smarca5 Fut10 Osbpl1a Ppp2r5e Dpm1 Sh3rf3 Klhdc2 Tm9sf1 Nrde2
Srrm3 Furin Dnase2a Nrg4 Ppie Srsf11 Rassf5 Il17re Gtpbp10 Tmem242 Glis2 Nicol1 Itgb3bp Ufc1 Gm12258 Ankrd54 Rassf8 Ppp6r1 Atp5f1c Ift52 Sem1 Lsamp Cnst Rsu1 Pkdcc
Pfkfb4 Tmem216 Ranbp10 Gata3un Dgcr8 H60b Pcyt1a Zrsr2 Lpar1 Lpp Gpatch1 Hgfac Eif3i Dcaf17 Vcp Marveld1 Rmi2 Schip1 Elp2 Plscr1 Itga7 Kif14 Ndufaf3 Zfp395 Arl8b
Tcea1 Rasgrf2 Pank1 Rnf222 Sik1 Tgfb1 Mroh3 Csnk1a1 Zranb1 Rps19bp1 Pigf Trip12 G2e3 Ndufaf7 Enho Echdc3 Hmox2 Rab28 Socs6 Arih2 Fzd5 Dgkz 1700009N14Rik Hgsnat Wnt4
Thrb Dennd2c Fras1 Acsl4 D330020A13Rik Galm Nfkbil1 Crem Med12l Zfp644 Limch1 Ppp1r12b Gm27029 Ttr Pacs1 Polr3gl Pikfyve Hmgn5 Tmem147 Nid2 Rab11a Arhgap26 Vps33b Tmx3 Tyw1
Slc16a14 Paqr5 Heyl Slc9a5 Apol11b Lztfl1 Cox16 Tnr Zp1 Irag1 Mydgf Gemin4 Pirt Cdh18 Ilf2 Abcb6 Tent2 Nol10 Dscc1 Per1 Snx33 Gk5 Nfkb1 Zmym2 Psmc2
Atpaf2 Zfp952 Tcea2 Tmem170 Uqcrfs1 Zfp787 Kifc3 Sox12 Atp5mc3 Elovl5 Rims2 Kat2a Nf1 Hrct1 Pask Dab1 Zgpat Ugcg Mlkl Gemin6 Ptges3 Rhbdd2 Slc6a5 Arhgap39 Pomgnt1
Etfa Hook2 Helb Gria3 Snhg16 Wnt10a Lcn8 Acadm Tbc1d10c Pmp22 Camk4 Vps4a Acer2 Fndc4 Kmt5c Ica1l Klhl31 Etfbkmt Sult2b1 Tedc2 Atpsckmt Cercam Zfp971 Zcchc3 Csgalnact1
Shd Tubb5 Cys1 Adcy3 Cilp2 Kat7 Smc3 Hsp90ab1 Upp1 Septin9 Pcnx3 Dtymk Rpl27a Il1r2 Map2k5 Urb2 Fcgr3 Mettl9 Kntc1 Tns2 Atp6ap1 Cdc37 Crtc3 Ankrd42 Prr33
Irf8 Trim9 Stim1 Zfp397 Xrcc4 2610008E11Rik Ptchd4 Idh3g Dnajc12 Ap4b1 Vcpip1 Trim30d Tmem101 Cul5 Tusc3 Reep4 Alcam E2f2 Cdca7 Nscme3l Mip Myo1b Podxl Sdc1 Fam120a
